Compound: ISOETHARINE
Species: Homo sapiens
Database: Probes & Drugs

Targets (17):
- HTT (huntingtin): biochemical pActivity 4.95
- ADRB1 (adrenoceptor beta 1): agonist
- GAA (alpha glucosidase): biochemical pActivity 4.4
- HIF1A (hypoxia inducible factor 1 subunit alpha): biochemical pActivity 5.7
- SLC6A3 (solute carrier family 6 member 3): biochemical pActivity 4.71
- LMNA (lamin A/C): biochemical pActivity 4.65
- PTGS1 (prostaglandin-endoperoxide synthase 1): biochemical pActivity 6.18
- KDM4E (lysine demethylase 4E): biochemical pActivity 4.85
- PTGS2 (prostaglandin-endoperoxide synthase 2): biochemical pActivity 5.51
- OPRK1 (opioid receptor kappa 1): biochemical pActivity 5.05
- MAPT (microtubule associated protein tau): biochemical pActivity 4.8
- FBXO3 (F-box protein 3): biochemical pActivity 5.3
- BLM (BLM RecQ like helicase): biochemical pActivity 4.25
- ADRB2 (adrenoceptor beta 2): agonist; biochemical pActivity 5.42; drug target
- FFP: biochemical pActivity 4.55
- RXFP1 (relaxin family peptide receptor 1): biochemical pActivity 5.5
- TGR: biochemical pActivity 4.4
